GO term: symbiont-mediated suppression of host translation elongation
Species: Pseudomonas aeruginosa PAO1
Database: Gene Ontology annotations
Description: A process in which a symbiont inhibits or disrupts the translation elongation of host mRNA into protein, for example by directly inhibiting elongation factors. The host is defined as the larger of the organisms involved in a symbiotic interaction.
Identifier: GO:0141155
Parent terms: is a symbiont-mediated perturbation of host gene expression
Aspect: biological process
Evidence codes: EXP inferred from experiment

Genes annotated directly (1):
- eta: involved in, EXP PMID:21585657
